Organism: Homo sapiens
Source: Human Reference Atlas ASCT+B tables
Organ: allen brain
References: Siletti, Kimberly et al. 2022. "Transcriptomic diversity of cell types across the adult human brain." bioRxiv. https://doi.org/10.1101/2022.10.12.511898; https://doi.org/10.1101/2022.10.12.511898

Gene markers (2):
PEG10, GNAS

Cell type: Splat_415, allen brain
Located in: brain
